Gene list: MP_RETROPULSION
Species: Mus musculus
Database: MSigDB 2026.2.Mm, Mammalian Phenotype Ontology
Description: a tendency to step or walk backwards
Exact source: MP:0010323

Members (13):
- Abl2 (ABL proto-oncogene 2, non-receptor tyrosine kinase)
- Canx (calnexin)
- Cdh23 (cadherin related 23 (otocadherin))
- Cplx2 (complexin 2)
- Espn (espin)
- Grid2 (glutamate receptor, ionotropic, delta 2)
- Kcnj6 (potassium inwardly-rectifying channel, subfamily J, member 6)
- Kcnq1 (potassium voltage-gated channel, subfamily Q, member 1)
- Myo6 (myosin VI)
- Myo7a (myosin VIIA)
- Ndufs4 (NADH:ubiquinone oxidoreductase core subunit S4)
- Pcdh15 (protocadherin 15)
- Prrt2 (proline-rich transmembrane protein 2)
